PMC2670521__F9
Homo sapiens, Harmonizome dataset PFOCR Pathway Figure Associations 2024

New Microbicidal Functions of Tracheal Glands: Defective Anti-Infectious Response to Pseudomonas aeruginosa in Cystic Fibrosis (Pathway Figure Optical Character Recognition, )

Study: PMC2670521
Link: https://pfocr.wikipathways.org/figures/PMC2670521__F9.html
Set type: pathway
Association: protein-pathway associations extracted from figures in published literature
Measurement: association by literature curation

Genes (25):
SPHK2, SFTPB, FHL1, FHL2, PECAM1, BCL2L1, NPC1L1, FHL3, SPHK1, PRPH2, PRKCE, SP3, CTNND1, LCK, ASAH2, LYN, SMPD1, RPS6KC1, TRAF2, ACY1, SP1, SNW1, SRC, NRAP, PRKCD
